Organism: Mus musculus
Source: Enrichr library Allen Brain Atlas
Set type: genes expressed above or below the brain average in a brain structure
Resource: http://www.brain-map.org/

Up-regulated or higher (443):
Abca1 Abcb8 Abhd16b Abo Acsl4 Actl9 Acy1 Adam30 Adcy9 Adora1 Ak4 Ak7 Akap14 Akap8 Aldh18a1 Aldh6a1 Alox12 Amn Ankmy1 Antxrl Anxa10 Anxa9 Ap1s3 Aqp1 Arhgap1
Arhgef15 Arhgef26 Arid1b Arpc5 As3mt Ascc2 Atm B9d1 Batf3 Bbx Bcorl1 Blnk Bmp5 Bmper Boll Borcs5 C10ORF128 C11ORF88 C15ORF27 C18ORF8 C19ORF52 C1ORF123 C1ORF192 C1ORF194 C2cd2
C2ORF50 C3ORF14 C3ORF18 C9ORF135 Camk1d Card9 Casz1 Cbx1 Ccdc157 Ccdc158 Ccdc82 Ccne1 Cd38 Cd82 Cd93 Cdc14b Cdh23 Cdh24 Cdk1 Cdkn2a Cdnf Cecr2 Cfap70 Cfi Chchd5
CHST6 Cib2 Ckap2 Cldn16 Cldn23 Cldnd2 Clptm1l Cnksr1 Cog4 Col22a1 Coq8a Cpa3 Cpne4 Cpt1c Crabp1 Crisp1 Crls1 Crppa Csf3r Csrp1 Ctrc CXORF65 Cyb5r4 Cyp11a1 Dcaf4
Dcstamp Ddr2 Ddx25 Denr Dgka Dio2 Dlat Dnm2 Dph2 Dppa5a Dpy19l2 Dsg1a Dtwd1 Dtx3l Dytn E2f6 Edar Eef2kmt Efna4 Ehf Elp2 Ercc3 Evpl Ezr Fbxl21
Fcamr Fgf13 Fgf20 Fgfr1op2 Fign Fkbp10 Foxa2 Foxc1 Foxn2 Fpr2 Frzb Fuca1 Fzd4 Gabra5 Gal3st1 Gale Galnt17 Galnt6 Gnpnat1 Gosr1 Gpr161 Gpr50 Gpsm3 Gpx1 Gstm1
Guca2a Gzma Hao2 Hdac1 Herc6 Higd1c Hipk4 Hnf4g Hoxc9 Hsf5 Htr7 Hydin Iah1 Icam1 Id1 Ifi35 Ifng Igfals Ikzf2 Il16 Il17re Il27ra Il2ra Il7r Ing1
Iqch Irf2 Irf6 Isl1 Itga1 Itih2 Kat2b Kbtbd2 Kcnj13 Kcnq2 Kcns3 Rbp2 KIAA2022 Kiss1 Klhl2 Kpna3 Krt27 Lenep Tgs1 Lmo7 Lnx1 Lrch1 Lrrc38 Lrrcc1 Lsamp
Lss Mageb18 Mageb5 Magee2 Magohb Mast4 Mbnl3 Mbtd1 Mcat Mdp1 Mecom Mgat4a Mindy3 Mitd1 Mmgt1 Mmrn1 Mob3a Morc3 Mrpl1 Mrps11 Mrps24 Msn Mtrr Mvd Mynn
Ncapg Ncf1 Nrf1 Ngf Nhlh1 Nkapl Nkpd1 Nlrc3 Nos2 Npat Npc2 Npy2r Nrp1 Nudt17 Olfml1 Olig1 Omd Opcml Or2t1 Or51f2 OR5J2 Or6n1 OR7C2 Or8d4 OR8H1
Or9a2 Orc6 Os9 Osbpl9 Osr2 Otulinl P2rx1 P2rx7 Pabpc1 Pax6 Pcsk4 Pef1 Pex6 Pfkfb2 Pgm5 Pheta2 Pigm Pir Pkdrej Pkhd1l1 Pkp2 Plb1 Plcb2 Plch1 Plin3
Pnliprp2 Pnoc Polr3e Pon2 Popdc1 Pou4f3 Ppp1r7 Ppp2r3a Prdm6 Pkd2 Prss35 Psmd6 Pstpip2 Ptpn11 Ptprg Pycr2 Pyroxd2 Qrfpr Rabgap1l Ramac Rap1b Rapgef6 Rasgrp4 Raver1 Raver2
Rbpjl Rdh10 Rdh12 Recql5 Rerg Rilp Ripk2 Ripply2 Rnf168 Rnf43 Rp1l1 Rpia Rrs1 Rtp2 Scin Seh1l Sema6a SERHL2 Serpinb2 Sfmbt2 Sfswap Sh3bp5 Shisal2b Siglecl1 Siral2
Slamf1 Slc10a3 Slc10a7 Slc12a2 Slc13a3 Slc14a2 Slc23a1 Slc2a9 Slc30a7 Slc36a4 Slc44a5 Slc6a20b Smad6 Snap23 Sntg2 Snx2 Sostdc1 Sox10 Spag6 Spata4 Spdef Sra1 St6gal1 St7 Steap3
Surf6 Syce2 T Tab2 Taf12 Tagap Tanc1 TAS2R4 Tbc1d14 Tcn2 Tecta Tekt3 Telo2 Them4 Thg1l Thpo Thsd4 Thyn1 Tinf2 Tiprl Tll2 Tlr2 TMEM110-MUSTN1 Tmem229a Tmem245
Tmem9b Tmprss3 Tnfaip8l3 Tnfrsf25 Tnfsf13b Tnmd Tnnt1 Tnnt2 Tns2 Tprg1 Traip Trim33 Trim42 Trim65 Trip13 Trip4 Trp73 Trpv4 Tsc1 Tsga13 Tspan2 Tspo2 Ttc36 Tyr Ucn3
Ugt1a1 Ugt3a1 Uhrf2 Ulbp1 Uqcrc2 Ush2a Usp26 Usp51 Usp54 Ust Utp25 Vangl1 Vcl Vegfc Vps33b Vps54 Vsx1 Wdr36 Wdr5 Wdr72 Wdr75 Wdr86 Wfdc2 Wnt11 Wnt3
Wnt3a Wnt7a Wrn Xk Ywhaq Zbtb20 Zdhhc5 Zfc3h1 Zfp37 Zfp426 Zfp786 Zfp830 Zfp92 ZNF438 ZNF616 ZNF623 Zp3 Zxdc

Down-regulated or lower (437):
Grp, Aass, Acrbp, Actbl2, Actl7b, Adcyap1, Adh4, Adhfe1, Adora3, Afm, Agbl2, Agtrap, Akr1b10, Aldh1a3, Alx1, Angptl3, Ankfn1, Apcs, Aplf, Apoa1, Apoa5, Arhgef10l, Art5, Arvcf, Asb15,
Asb4, Asf1b, Atoh1, Avpr1a, B4galnt2, Bank1, Bbox1, Bbs5, Bcl6b, Bex3, Birc3, Bmp10, Bmp8a, Bpi, Brca1, Bsdc1, C10ORF2, C10ORF32, C11ORF73, C11ORF91, C16ORF54, C16ORF72, C20ORF194, C3ORF58, C3ORF67,
C9ORF171, C9ORF40, Cabp4, Cacng4, Cadm2, Calb1, Calcr, CALML5, Capsl, Casp14, Casp3, Catsper3, Ccdc116, Ccdc15, Ccdc180, Ccne2, Cd180, Cd300ld, Cd300lg, Cd80, Cdc50b, Cdk15, Cdk5, Cdkn1a, Cel,
Cetn3, Cftr, Chaf1b, Chodl, Chpt1, Cimap1c, Cimip2b, Clcn1, Cldn12, Clec1a, Clec7a, Col2a1, Col4a3, Coq10b, Cpa4, Cpne3, Cpsf2, Cryba2, Csn2, Cst7, Ctnnal1, Cul4b, Cxcl3, Cyb5d1, Cyp1a1,
Dach1, Dach2, Dact2, Dcp1b, Ddit4l, Dgki, Dkk4, Dll4, Dnaaf11, Dnaaf5, Dnai7, Dnase1l3, Dppa4, Dpysl5, Drc3, Dscam, Dtx1, Dusp7, E2f3, Eaf2, Ebf2, Eddm3b, Edem1, Edn2, Elf3,
Elmod2, Emg1, Emilin2, Enpep, Epo, Epyc, Eras, ERVFRD-1, Esyt3, F2rl2, Fam76a, Fastkd5, Fbxl12, Fbxl7, Fgf14, Fgf23, Fig4, Fosl1, Foxf2, Fpgs, Ftcd, Ftmt, Fundc1, Fyb1, Fzd2,
Fzd6, Gal, Galnt12, Garin5a, Garnl3, Gbx1, Gcnt2, Gdf3, Gdpd3, Ggcx, Gimap4, Gipc2, Gja8, Gjb3, Glis1, Gmnn, Gnai3, Gng4, Gngt2, Got1l1, Gpr149, Gpr156, Gpr55, Gpx5, Grem1,
Grhl2, Grm2, Gtse1, H13, Hck, Hcn3, Hebp2, Helt, Hemgn, Herc4, Hes7, Hmbs, Hmgb4, Hmgxb4, Hmmr, Hoxa3, Hoxb6, Hoxc11, Hoxc6, Hpcal1, Hpdl, Hpse2, Hpx, Hspa13, Igbp1,
Ighmbp2, Igsf1, Il17rc, Il20, Immp2l, Impdh1, Inhbe, Insl5, Insl6, Invs, Irx3, Isg15, Itga2, Itga2b, Jam2, Jkamp, Jpt1, Kash5, Kcnh5, Kcnh8, Kctd8, Kdelr2, Kif2c, Klf7, Klhl1,
Klhl10, Klhl14, Kmo, Krt26, Krt75, Krtcap3, Lair1, Lamp3, Letm2, Lgr5, Lgsn, Limk1, Lin28b, Lmf1, LOC100505478, Lrp2bp, Lrrtm2, Lsm10, Lsm5, Ltbr, Ltk, Ly6g5c, Mab21l2, Map3k10, Mapk12,
Mapk3, Marchf4, Mat1a, Med18, Meox2, Mia2, Mitf, Mmp15, Mmp3, Mmp7, Mob1a, Mrpl19, Ms4a13, Pip, Mtfr1, Mvk, Mybl2, Myh7, Myo10, Myo15a, Myot, Neu2, Nlrp9b, Nme5, Nog,
Myc, Npnt, Nrip2, Nsun3, Nt5dc1, Nubp2, Nudcd2, Nudt16, Nxph4, Or10q1, Or51b6, Otx1, P2ry10, P2ry14, Pacc1, Padi4, Pah, Pak2, Pak4, Patl1, Patz1, Pde1c, Pde6h, Pdyn, Phox2a,
Pik3ap1, Pitpnm3, Pjvk, Pkmyt1, Pla1a, Plac8, Plcb3, Plp2, Plscr1, Pnlip, Pnma5, Pold1, Rpa2, Pom121l2, Pou3f4, Ppih, Ppm1g, Ppp1r1a, Prap1, Prkag3, Prkca, Prokr2, Prop1, Prss41, Ptcra,
Ptf1a, Pth, Pudp, Pym1, Rab32, Rabif, Rad17, Rasal3, Rc3h1, Rfc3, Rgs9, Rhbdl2, Ripor3, Rnase9, Rnf144a, Sag, Rpap1, Rpgrip1l, Rpl3l, Ryr1, Samd11, Scrt2, Sele, Sema3a, Serpina12,
Sftpc, Sh2d1b1, Shh, Shkbp1, Sigirr, Sit1, Skap1, Slc22a12, Slc22a2, Slc26a8, Slc35f2, Slc7a6os, Slpi, Smpdl3a, Sorcs1, Sowahb, Sox15, Spaca3, Spag11b, Spag16, Specc1l, Srd5a3, Srp14, Srsf11, Stambpl1,
Stk11ip, Stk40, Styxl1, SULT1C3, Sult6b1, Surf4, Susd2, Susd3, Syt4, Syt5, Tacr3, Tapbp, Tarm1, TAS2R41, Tcf21, Tfap2d, Tfpi, Tgfb1, Tigd3, Tjp3, Tmc2, Tmco5a, Tmem117, Tmem132d, Tmem167,
Tmem209, Tmem89, Tmprss11a, Tmprss11f, Tnfrsf14, Tnfsf13, Tnni3, Tpbg, Trp53i13, Tsga10, Tspan32, Tspan6, Tstd2, Ttc7, Tut1, Txndc17, Ubash3a, Usp29, Vars1, Vezf1, Vill, Vpreb3, Wdr46, Xirp1, Xirp2,
Xpnpep2, Yars2, Zfand2a, Zfp142, Zfp64, Zfp661, Zfp711, Zfp82, Zfp879, ZNF559-ZNF177, ZNF688, Sp2

Gene set: Subgeniculate nucleus
